Ganglioside GT1c (d18:1/24:0)
Homo sapiens, Harmonizome dataset HMDB Metabolites of Enzymes

Link: http://www.hmdb.ca/metabolites/HMDB12017
Set type: metabolite
Association: protein-metabolite associations by manual literature curation
Measurement: association by literature curation

Genes (39):
B3GALT5, B3GNT5, CD1A, CD1B, CD1C, CD1D, CD1E, CPTP, GBA2, GBGT1, GLTP, GLTPD2, GM2A, GPAA1, LBP, NPC2, PIGA, PIGB, PIGC, PIGF, PIGG, PIGH, PIGK, PIGL, PIGM,
PIGN, PIGO, PIGP, PIGQ, PIGS, PIGT, PIGU, PIGV, PIGW, PIGX, PIGY, PIGZ, PLEKHA8, PLEKHA8P1
